# actomyosin structure organization

Organism: Homo sapiens
Source: Harmonizome dataset GO Biological Process Annotations 2025
Set type: biological process
Association: gene-biological process associations from curated gene annotations
Measurement: association by literature curation

A process that is carried out at the cellular level which results in the assembly, arrangement of constituent parts, or disassembly of cytoskeletal structures containing both actin and myosin or paramyosin. The myosin may be organized into filaments. (Gene Ontology, GO_0031032)

Genes (86):
- EPB41L2 (erythrocyte membrane protein band 4.1 like 2)
- MYBPC3 (myosin binding protein C3)
- FAM171A1 (family with sequence similarity 171 member A1)
- TCAP (titin-cap)
- MYLK3 (myosin light chain kinase 3)
- TMOD3 (tropomodulin 3)
- ANKRD1 (ankyrin repeat domain 1)
- MYPN (myopalladin)
- DNM2 (dynamin 2)
- TNNT2 (troponin T2, cardiac type)
- LMOD1 (leiomodin 1)
- ITGB5 (integrin subunit beta 5)
- SORBS1 (sorbin and SH3 domain containing 1)
- ZYX (zyxin)
- CASQ1 (calsequestrin 1)
- FLII (FLII actin remodeling protein)
- EPB41L1 (erythrocyte membrane protein band 4.1 like 1)
- PDCD10 (programmed cell death 10)
- ACTN2 (actinin alpha 2)
- TNFAIP1 (TNF alpha induced protein 1)
- TNNT3 (troponin T3, fast skeletal type)
- MYOM3 (myomesin 3)
- LMOD2 (leiomodin 2)
- MYBPH (myosin binding protein H)
- MYL9 (myosin light chain 9)
- TMOD1 (tropomodulin 1)
- BMP10 (bone morphogenetic protein 10)
- MYOZ1 (myozenin 1)
- MYOM2 (myomesin 2)
- FHDC1 (FH2 domain containing 1)
- CSRP2 (cysteine and glycine rich protein 2)
- MYOM1 (myomesin 1)
- SIX4 (SIX homeobox 4)
- MYO18B (myosin XVIIIB)
- FRMD3 (FERM domain containing 3)
- CDC42BPA (CDC42 binding protein kinase alpha)
- PGM5 (phosphoglucomutase 5)
- OBSCN (obscurin, cytoskeletal calmodulin and titin-interacting RhoGEF)
- LUZP1 (leucine zipper protein 1)
- TJP1 (tight junction protein 1)
- TTR (transthyretin)
- MYH10 (myosin heavy chain 10)
- TMOD4 (tropomodulin 4)
- MYH11 (myosin heavy chain 11)
- ACTC1 (actin alpha cardiac muscle 1)
- KCTD13 (potassium channel tetramerization domain containing 13)
- EPB41L5 (erythrocyte membrane protein band 4.1 like 5)
- EPB41L4B (erythrocyte membrane protein band 4.1 like 4B)
- MYH14 (myosin heavy chain 14)
- LMOD3 (leiomodin 3)
- CDC42BPG (CDC42 binding protein kinase gamma)
- TNNT1 (troponin T1, slow skeletal type)
- MYBPC1 (myosin binding protein C1)
- CSRP1 (cysteine and glycine rich protein 1)
- KLHL41 (kelch like family member 41)
- MYO18A (myosin XVIIIA)
- MYH3 (myosin heavy chain 3)
- ITGB1 (integrin subunit beta 1)
- EPB41L4A (erythrocyte membrane protein band 4.1 like 4A)
- ARRB1 (arrestin beta 1)
- EPB41 (erythrocyte membrane protein band 4.1)
- MYOZ2 (myozenin 2)
- F11R (F11 receptor)
- MYH9 (myosin heavy chain 9)
- ROCK2 (Rho associated coiled-coil containing protein kinase 2)
- PHACTR1 (phosphatase and actin regulator 1)
- FLNC (filamin C)
- WDR1 (WD repeat domain 1)
- CDC42BPB (CDC42 binding protein kinase beta)
- ALKBH4 (alkB homolog 4, lysine demethylase)
- FRMD5 (FERM domain containing 5)
- MYBPC2 (myosin binding protein C2)
- SRC (SRC proto-oncogene, non-receptor tyrosine kinase)
- CUL3 (cullin 3)
- MYH6 (myosin heavy chain 6)
- PDLIM1 (PDZ and LIM domain 1)
- EPB41L3 (erythrocyte membrane protein band 4.1 like 3)
- TMOD2 (tropomodulin 2)
- KRT19 (keratin 19)
- CAPN3 (calpain 3)
- TPM1 (tropomyosin 1)
- CSRP3 (cysteine and glycine rich protein 3)
- RHOA (ras homolog family member A)
- ROCK1 (Rho associated coiled-coil containing protein kinase 1)
- SYNPO2L (synaptopodin 2 like)
- FMNL3 (formin like 3)

Link: http://amigo.geneontology.org/amigo/term/GO:0031032
